# embryonic prothoracic segment

Organism: Drosophila melanogaster
Source: FlyBase phenotype annotations (phenotypic class, or the anatomical structure affected)

Prothoracic segment of the embryo.

Genes whose perturbation gives this phenotype (15):
- Abd-B::Dfd: Abd-B::Dfd<ΔAC.hs> (heat sensitive) PMID:8625844; Abd-B::Dfd<ΔC.hs> (heat sensitive) PMID:8625844
- Ubx (Ultrabithorax): Ubx<Ia.hs> PMID:9346235; Ubx<hs.PG> (heat sensitive) PMID:1970762
- upd3 (unpaired 3): upd3<UE69> PMID:16277982
- bcd (bicoid): bcd<6> PMID:10741965
- Kr (Kruppel): Kr<9> PMID:3126398; Kr<9> PMID:3917552; Kr<9>; 2 more
- Dfd (Deformed): Dfd<hs.PK> (heat sensitive) PMID:8625844; Dfd<ΔC.hs> PMID:8625844; Dfd<ΔA.hs> PMID:8625844
- Stat92E (Signal-transducer and activator of transcription protein at 92E): Stat92E<6349> (germline clone) PMID:16277982
- Antp (Antennapedia): Antp<unspecified> PMID:15823536; Antp<hs.PHTA> (heat sensitive) PMID:1353440
- gt (giant): gt<X11> PMID:18493063; gt<Q292> PMID:18493063
- Scr (Sex combs reduced): Scr<unspecified>; Scr<unspecified> PMID:6631324
- en (engrailed): en<unspecified>
- tsh (teashirt): tsh<8> PMID:14973285
- hth (homothorax): hth<5E04>
- hb (hunchback): hb<12> PMID:10741965; hb<12> PMID:7555732; hb<12> PMID:8001780; 17 more
- esc (extra sexcombs): esc<unspecified> PMID:6631324

Identifier: FBbt:00000168
Parent terms: is a prothoracic segment; is a embryonic thoracic segment
